Organism: Danio rerio
Source: Alliance of Genome Resources disease annotations
Evidence codes: IEA electronic annotation

Associated genes (1):
- appl1 (adaptor protein, phosphotyrosine interacting with PH domain and leucine zipper 1): implicated via orthology, IEA based on APPL1 (Hsa)

Disease: maturity-onset diabetes of the young type 14
A maturity-onset diabetes of the young that has material basis in heterozygous mutation in the APPL1 gene on chromosome 3p14.
Identifier: DOID:0111111
Synonyms: maturity-onset diabetes of the young-14; MODY14
Parent terms: is a maturity-onset diabetes of the young
